Organism: Sus scrofa
Source: Gene Ontology annotations
Aspect: molecular function
Evidence codes: IBA biological aspect of ancestor; IEA electronic annotation

Genes annotated directly (4):
- UBIAD1: enables, IEA; IBA
- PDSS1 (decaprenyl diphosphate synthase subunit 1): contributes to, IEA | enables, IEA; IBA
- NUS1 (NUS1 dehydrodolichyl diphosphate synthase subunit): contributes to, IEA | enables, IEA
- DHDDS (dehydrodolichyl diphosphate synthase subunit): contributes to, IEA

Genes annotated directly: enables, IEA (8):
- COQ2 (coenzyme Q2, polyprenyltransferase)
- COX10 (cytochrome c oxidase assembly factor heme A:farnesyltransferase COX10)
- FDPS (farnesyl diphosphate synthase)
- FNTA (farnesyltransferase, CAAX box, subunit alpha)
- FNTB (farnesyltransferase, CAAX box, beta)
- GGPS1 (geranylgeranyl diphosphate synthase 1)
- PDSS2 (decaprenyl diphosphate synthase subunit 2)
- PTAR1

Further genes annotated to more specific terms (3):
- RABGGTA (Rab geranylgeranyltransferase subunit alpha)
- FDFT1 (farnesyl-diphosphate farnesyltransferase 1)
- PGGT1B (protein geranylgeranyltransferase type I subunit beta)

GO term: prenyltransferase activity
Catalysis of the transfer of a prenyl group from one compound (donor) to another (acceptor).
Identifier: GO:0004659
Parent terms: is a transferase activity, transferring alkyl or aryl (other than methyl) groups
Child terms with annotated genes: protein prenyltransferase activity (5); 4-hydroxybenzoate polyprenyltransferase activity (2); protoheme IX farnesyltransferase activity (1); squalene synthase [NAD(P)H] activity (1); prenyl diphosphate synthase activity (6); menadiol geranylgeranyltransferase activity (1)
